DNA replication, removal of RNA primer
Aspergillus nidulans FGSC A4, Gene Ontology annotations

Removal of the Okazaki RNA primer from the lagging strand of replicating DNA, by a combination of the actions of DNA polymerase, DNA helicase and an endonuclease.

Identifier: GO:0043137
Synonyms: Okazaki initiator RNA removal
Parent terms: is a RNA catabolic process; part of DNA replication
Aspect: biological process
Evidence codes: IBA biological aspect of ancestor; IEA electronic annotation

Genes annotated directly (2):
- fen1 (multifunctional nuclease RAD27): involved in, IEA
- ANIA_07325 (DNA-directed DNA polymerase delta POL3): involved in, IEA

Genes annotated directly: involved in, IBA (5):
- ANIA_03980 (ribonuclease H family protein)
- ANIA_05188 (RNA-DNA hybrid ribonuclease)
- ANIA_07094 (ribonuclease H family protein)
- ANIA_07977 (uncharacterized protein)
- ANIA_10625 (ribonuclease H family protein)
